Set: PMC3599769-1479-5876-11-57-S8.xlsx-Sheet1-Supplementary Table 7 List Of Genes Down-Regulated In miR-205 Mimic Transduced MDA-MB-231 Cells
Species: Homo sapiens
Database: Enrichr library Rummagene signatures
Study: PMC3599769
Set type: gene sets mined from supplementary tables of open-access papers
Resource: https://rummagene.com/

Labelled down (251):
ACSL1, ADAMTS1, ADRA2A, AICDA, AK5, AKR1B1, ANKRD28, ANKRD52, ANKRD53, ARHGDIG, ARPP19, ATP6V0E2, ATRX, B4GALT4, BANF1, BANP, BCL11A, BDNF, BICC1, C1QTNF5, CALU, CCDC172, CCDC39, CCDC88C, CCNA1,
CCR9, CD180, CD302, CD7, CDC26, CDK14, CEACAM1, CEACAM5, CEACAM6, CEACAM7, CEBPB, CFH, CHCHD3, CHN1, CHST9, CHSY3, CMKLR1, COBLL1, CPXCR1, CRY1, CSF2, CTSB, CTSL, CTSO, CTSV,
CXCL1, CXCL2, CXCL3, CYP24A1, CYP2D6, CYP2D7, DCLK2, DESI1, DET1, DNAJC17, DOK6, DRAM1, DRGX, E2F1, EAF1, EFNB2, EIF4B, ELAVL4, EPHB2, ESD, ESM1, FAM114A1, FERMT2, FGF4, FJX1,
FKBP6, FRG1, GABRA2, GADL1, GALNTL5, GCC2, GCNT4, GEM, GJC1, GLCCI1, GNRH1, GPAT4, GPD2, GXYLT1, H1-6, H1-7, HABP4, HBEGF, HCAR2, HCAR3, HMGB3, HOXC8, HOXD10, HSD17B7, HTRA1,
ID2, IDH2, IGDCC4, IGLON5, IL11, IL6, INSIG1, IRGC, ITGB3, ITGB8, JAML, JPH4, KAT2B, KAZN, KCNT2, KDELR3, KDM4D, KDM4E, KDM4F, KIAA1210, KLRC1, KLRC4, KLRC4-KLRK1, KLRK1, KMT5A,
KRTAP27-1, LEF1, LGR5, LIPH, LONRF1, LOX, LRIG1, LRRC8D, LSM1, LYN, LYRM9, MAGED1, MAP3K5, MAP7D2, MDGA1, ME1, MFRP, MOXD1, MRGPRD, MRPS7, MSANTD2, NAT1, NAT2, NEDD8, NFE2L3,
NNMT, NR4A2, NUPR1, NXNL2, NYAP1, OLIG2, PCDHB11, PCDHB12, PCDHB14, PDE1C, PDE3B, PGBD1, PGBD2, PHF10, PIP5K1A, PLBD1, PLXDC2, POMC, PROX2, PRR32, PSG1, PSG3, PSG4, PSG6, PSG7,
PSG8, PSG9, PSIP1, PSPH, PSTPIP2, PTGR1, PTPN20, PTPRJ, PTPRM, RAB15, RAB9B, RABEP1, RASD1, RGS20, RHPN2, RHPN2P1, RIMOC1, RNASEH2C, RNF182, RPL10A, RPL17, RPRM, RPS6KB1, S100Z, SALL2,
SCN5A, SELENBP1, SEMA7A, SEPTIN14, SERINC2, SERPINA10, SERPINE2, SH3PXD2B, SKAP2, SLC14A1, SLC16A14, SLC1A5, SLC25A15, SLC35A1, SLC46A3, SLC4A4, SLC7A14, SLITRK5, SOX1, SP140, SP140L, SPRY2, SRD5A1, SSR2, STMN4,
SYNPR, TDO2, TFAP2C, THBS1, TIMCC, TIMM13, TMEM120B, TRAK2, TRNAU1AP, TTLL7, TYMS, UBQLNL, VSTM2B, WNT3, WT1, XCL1, XCL2, XPC, YPEL1, ZFP14, ZNF160, ZNF287, ZNF347, ZNF431, ZNF665,
ZNF704
